BIOCARTA_CTLA4_PATHWAY
Rattus norvegicus, MSigDB C2, Enrichment Map gene sets

Note: members projected from human orthologs

Genes (17):
- Lck (LCK proto-oncogene, Src family tyrosine kinase)
- Cd28 (Cd28 molecule)
- Itk (IL2-inducible T-cell kinase)
- Cd3d (CD3 delta subunit of T-cell receptor complex)
- Cd247 (Cd247 molecule)
- Il2 (interleukin 2)
- RT1-Db1 (RT1 class II, locus Db1)
- Cd80 (Cd80 molecule)
- RT1-Da (RT1 class II, locus Da)
- Cd3g (CD3 gamma subunit of T-cell receptor complex)
- Icoslg (inducible T-cell co-stimulator ligand)
- Cd86 (CD86 molecule)
- Pik3r1 (phosphoinositide-3-kinase regulatory subunit 1)
- Ptpn11 (protein tyrosine phosphatase, non-receptor type 11)
- Cd3e (CD3 epsilon subunit of T-cell receptor complex)
- Grb2 (growth factor receptor bound protein 2)
- Ctla4 (cytotoxic T-lymphocyte-associated protein 4)
